PMC6879454-Data Sheet 1.xlsx-AA disease-Unnamed 4 TEAD1
Homo sapiens, Enrichr library Rummagene transcription factors

Study: PMC6879454
Set type: gene sets mined from supplementary tables of open-access papers
Resource: https://rummagene.com/

Genes (1091):
PYHIN1, EGR1, VASH1, IGFBP3, TPD52, LYPD3, IL33R, ACSL1, NGB, LY75, GAS7, AIP, TMCO5A, CA5A, CDKN1C, DRC7, CARNMT1, TIMM13, RAB35, PLG, OTOS, CLMP, ST6GAL1, IL6ST, PRSS12,
MOK, DPT, ELL2, PDE4DIP, CLCN4, UGT1A6, SERPINB2, PYY, CACNB4, CACNG5, SOSTDC1, CCDC30, CLIC4, PSG6, ULBP2, UTP14A, PLAU, HPCAL1, PLTP, SGTA, SOWAHA, LOX, MAP1A, TPM1, FCGR2C,
KLF15, SNX15, AKAP12, CFAP57, CD96, RNF144B, NEK1, PLAUR, PLK3, TMEM239, EPHA4, OR5H8, RIT1, LANCL3, CFAP46, NAV1, TFF1, YPEL1, MS4A6E, GRHL3, ADAM17, COL9A3, PLCH1, ORM1, FMNL2,
CLEC4A, SAG, PSG4, MTHFD2L, HBEGF, FOXR2, PPP3R1, CFAP157, PCNP, SLC25A37, DNAH5, KCTD21, KRT6B, CAPZA3, PTPRE, SLCO5A1, IER2, ENPP5, INCENP, CXCR2, PTGER3, TMEM67, HAP1, NCF2, SYT12,
IL17A, DNAI2, P3H3, CXCL2, GRM2, PPIL6, CREM, TNFRSF10A, SNX21, SH2D1A, DNLZ, ASPN, TPSB2, LIN7B, ENDOV, CLCA4, BMP2K, BRD3, GPRC5A, FAM89B, ITGAM, INSYN2A, AGAP3, H1-0, PLIN5,
CAPN8, DCLK3, LCA5, CTTNBP2NL, ARL5B, ARHGAP39, WWC1, SPEF2, KLK10, RC3H2, INPP4A, LIF, RETREG1, INPP5E, TNFRSF18, EFNA5, RAB27A, PPP3R2, MPZL1, CLGN, CSPP1, LZIC, ADCY2, GLB1L2, GNAI3,
THBS1, ADAM15, MAMDC2, HRH1, TMEM86A, CXCL3, SRGN, MYO16, ACP3, GJB6, RTKN2, RHAG, ICOSLG, STX3, HOXD10, ADAMTS9, FNIP1, ABCA1, GYS2, LDHA, TNFRSF10D, OR5H15, EMP3, GSG1, DCAF8,
GJB1, GIMAP4, ZNF76, ZNF853, GPD2, B3GNT6, SERPINB3, HYDIN, FOS, DNAI1, SLC39A8, FAM149A, HPX, RECQL5, CMYA5, CNTNAP3, LCP2, DTYMK, SRCIN1, FHL1, TSEN15, SERPINB13, SOX7, S100A16, UBE2QL1,
DUSP10, SLC52A2, CCDC78, CEACAM7, DSCAML1, CST7, EML5, PCNX2, RIOX2, PTGDR2, H2BC1, BAG1, SCPEP1, PMP22, FOXD3, CARMIL1, KALRN, TF, NPTX2, ZYX, CALB1, CABS1, PTHLH, SCGB3A1, LIPG,
TAFA4, SIPA1L3, PLS3, FARP1, OPRL1, GOSR2, H2BC13, LYPD1, ID1, PTGS2, ARRB2, POU3F2, FCHSD1, ANTXR1, HOXB3, MRPS5, KBTBD2, CFAP299, CGB3, FCN1, SH2D1B, SLC26A7, UBR4, TTC21A, ABCC6,
ULBP3, FGFBP1, SGSM2, PNLIPRP1, PATL1, YIPF4, LCN8, SLC11A1, PYGO1, AJAP1, S100A8, CYP2C18, GIPR, PPP1R11, TNFAIP3, GOLT1B, RUNX2, TIMP1, ADAM22, TMEM63A, ZNF644, UCKL1, RRAD, SMG6, CXCR1,
PTPN12, MED28, UNC5C, CYSLTR1, TMBIM1, BPIFC, ADAM32, ICAM2, USH1C, FXYD6P3, CSF1, CXCL5, CEP126, DUS3L, GPNMB, CD93, SZRD1, NRXN3, OLR1, ERN2, GOLIM4, F11, RETN, FCRL2, VIRMA,
ST6GALNAC5, SOX4, FCER1G, VSIG10L, SFN, RHCG, NALCN, GJB2, ACCS, CXCL1, NTN1, EPHA7, DRC11, VIPR2, LITAF, ZNF709, ST3GAL4, BCL10, BHLHE40, LIPH, EXOC7, PLK5, CGB2, CNTD1, CISH,
PTP4A1, TMED2, NLGN4X, LILRA1, IRAK2, CCR1, ACR, UTY, LRRC25, KRT23, CEACAM5, PSG3, IL1RN, OR5H1, SERPINE1, BCL6B, KLF12, LACTB, ICA1, SLC16A10, CSTA, CA2, DMGDH, IL20RA, MNDA,
FOXH1, MAPK15, CSMD1, CGB5, LILRA3, BTBD19, PRDM1, SNCG, HSPB8, PPM1H, B3GALT6, SPRR2F, SLC35G2, IL22, EDA, DNAH9, ASB11, SEZ6L, PPIA, PAX8, CYP2C19, RNF208, STRAP, CWH43, CGB8,
WFDC9, SPRR2D, AKR1B15, EFCAB6, LAMTOR3, CCDC9B, IRX5, DLEC1, FCGR2A, TNFRSF10B, CALD1, ADGRG3, MIPOL1, PRSS21, SPNS2, HPSE, MSH3, NPTX1, PASK, RRM2, INSIG1, B3GNT7, TRIM7, SULT2A1, DUSP1,
ASAP1, GREM1, DLL3, SEC14L3, CCDC28B, BRINP3, CCDC40, CXCL6, RAB21, HEMGN, UBE2S, KATNBL1, SCARF2, AKR1B10, CEL, PSG9, EGR4, CD59, LRRC27, DZIP3, LMAN1L, ZNF841, RBM20, CGB7, MCL1,
LILRA2, IFT27, CFAP100, APOBEC3B, CARD14, CLMN, HHATL, SPAG16, SLC6A16, KLC3, EP400, STX6, UQCRB, ZNF618, DYDC2, RNF19B, SOBP, CCT5, MED4, DUSP6, TTC28, RALA, KLK13, SIKE1, SSTR5,
CEP83, CLDN1, RCE1, GCNT3, FBXL6, DENND4C, ERGIC3, ITGBL1, PECR, ODF2L, ORM2, GREM2, ZFP36L1, KRT24, MCM3AP, SIM2, CLDN15, ATM, NET1, GPX2, H1-2, ZPLD1, ACACA, GAREM2, DAAM1,
FFAR2, GNE, ZNF688, CASP12, ARNT, SLC2A3, SLC25A4, WDR49, HS3ST5, CEACAM21, EHD4, ANGPTL4, SIRT5, SERPINB4, S100A2, LEKR1, SPRR2G, PLXDC2, TPM3, RNF181, PGK1, ADAMTSL1, LCN15, SMAD5, IGFBP7,
UPP1, OR5H2, CARTPT, MECOM, PHLDA2, ANXA6, CACNA1G, SLC38A4, GNG2, FMN2, BCLAF1, DRC8, ISM1, CYBB, RHOBTB3, LILRB2, DSTYK, TGFA, TNPO1, SPRR2A, SH3RF3, TXLNB, POU6F2, SNX29, SNED1,
CD55, CSF2RB, CD44, EHD1, FGF16, TMEM171, DENND5A, PTPRM, ATE1, ANGPTL3, FFAR3, PHLDA1, RLBP1, STEAP3, MRC1, RASGRP4, MSRB3, FAM47E, GRM7, BMAL2, LGALSL, CDC14C, PTGES, FLCN, NOVA1,
DUSP5, TBX2, RPL7, AQP1, SLC7A5, GUCY1B1, EHD2, FDXACB1, FA2H, FAXC, FKRP, ANO1, POLR2F, CDC25C, PEA15, PCDH15, ARHGEF12, FOXO4, SCRT1, SLC27A5, APOA2, DNAH10, SCEL, ARSK, DZIP1,
KRT6C, VXN, APOBEC3G, NCK1, LHX5, KRTAP19-3, ALDH1A3, FOSL2, SGCA, DNAH1, LILRB1, EREG, PIF1, FAR2, BCAT1, PCSK5, CYP1A1, GADD45B, CFAP410, PTPN4, IL6R, SIGLECL1, BMP7, CUL3, SPEG,
CEACAM6, CYP2C9, CCSER2, CDON, RNF217, SLC13A3, KITLG, GUCY1A2, CDH4, ITGA9, CFAP107, SERPINA1, PADI1, SLC4A8, FBXO32, CALCA, FHAD1, CLTB, SYNE1, KRTAP19-5, LY96, LARP4, LILRA6, ZFHX4, HP,
GAREM1, GJB4, CDC14B, GDF15, NFYA, FOXF2, WIZ, DNAJC21, SOX15, BDH1, SPAG8, CCDC17, IL2, FSTL3, HERC1, OSMR, BSND, FXYD6, LAYN, CCNB2, SLFN5, PSG1, BPI, HAL, LY75-CD302,
CRISP1, JPT1, MOG, MED8, SPC25, CNTNAP3C, CEBPD, CACNA2D4, LTK, ADGRG7, LMOD3, LILRA4, EMP1, CACNB2, SEC14L1, LIMA1, TFE3, CAPS2, BEND5, CTDSPL2, ARMCX4, CFAP58, VWA3B, DNAH3, BICC1,
FCN2, NUDT7, VPS26C, GALNT5, UFSP1, MYDGF, LHB, MED26, MED13L, MACC1, SYTL4, CELF3, FBXO5, RCHY1, RIPK2, TSPAN9, MKRN2, PML, HYCC1, DYNC2H1, BID, TPSAB1, SPRED2, SLC2A14, ANXA1,
ANKRD22, AMMECR1, FOSB, DDR2, ZFP36, DKK1, ICAM1, ODAD4, CTSV, FOXE1, PTEN, PDLIM5, ANKUB1, MFHAS1, BATF, LAMB3, CTSL, TAF11, DLX6, CCDC13, NRG1, MICAL3, FLYWCH1, KRTAP19-1, SCGB1A1,
SCN8A, DSG2, HUS1, LRRC46, KCNK1, ZNF836, SLC25A35, ETHE1, AXDND1, UBTD2, CLEC7A, SLC5A9, VAMP1, GRM8, JUNB, CD69, SLC16A5, CBLC, PDGFRL, NFAM1, F12, RNF39, NUP50, TMPRSS11D, WAS,
FAM110D, IER3, SOCS3, LHFPL1, DNAH11, ODAD2, BCL2A1, CMTM2, SPRR3, FAM199X, DHX57, RBM7, ZSCAN30, KRT6A, LMO2, CFAP52, CCNL1, DYNC2LI1, KCNT1, CRK, PYY3, ID4, PRDM11, STK26, ST8SIA1,
ZNF474, TIMP3, APOBEC3F, KYNU, PGPEP1, ITCH, DUSP7, SP100, TNRC6B, DENND6B, ELF1, NSUN7, TNKS, RHOB, CPA4, SYNPO2L, SLC52A1, LYPD5, CHKA, CFAP69, MMP19, FABP5, FRMD6, AFF4, ITGB6,
EFHC1, TRNT1, MME, ZBTB7B, CORO1C, TCEAL9, ICA1L, SIGLEC1, ZNF185, PLXNC1, S100A9, IFT122, WDR93, SIK2, ASIC1, GRAMD2A, MYLK3, BCL2L15, PMFBP1, CTSC, CD22, COLEC12, RGS10, ARPC4, DMPK,
HDAC2, METRNL, FZD5, SLC6A13, ODAD1, SHANK2, SIGLEC24P, KCNS2, ITGB3, TEX28, UBALD2, AGTR2, NUDCD2, ATF3, CCDC148, CD177, SRXN1, BACH1, GJB3, CYP46A1, DNAH7, JMJD1C, OSGIN2, NINJ1, FRMD3,
KLF4, ASS1, DEFB1, ARPC5, STRBP, NFIL3, NR4A1, TPM4, TLR1, NR1H4, DTX3, SPATA6L, PRKAG3, HPR, STARD5, PCDHAC1, FYB2, GPX5, TUBB6, CLDN10, DNAJC12, UPK1B, TCP11L2, LILRB5, CALR,
CFAP45, SPRR2B, OPTN, ART3, RFX3, PCGF5, SNX29P2, FCGR3A, PALS1, IL12RB1, KLF6, ULBP1, WDR27, NCOA3, SPRR2E, TEAD2, TEX15, NUP188, OR2H1, FCGR2B, MMP25, DGAT2, UBE3D, DTHD1, ILRUN,
FANK1, TIAM1, FPR1, LRRIQ1, CROCC, NLGN4Y, RHBDL1, CAMSAP1, FCGR3B, METTL6, LRRC36, YIF1B, TGM1, ANLN, OPRM1, LPAR1, LRRC61, FAM47E-STBD1, SLC7A11, LRRC32, CGB1, KRT13, KLHL41, ETS2, TAGAP,
DNMT3A, PAPPA, GRIK2, NDRG1, COLGALT1, TEX13B, SLC26A1, TMEM232, NFKB2, DHRS7, FAM81A, FOCAD, AGPAT4, IL19, DTNA, PSG8, PPA1, GPR42, MYL9, PITPNM2, SEZ6, DZANK1, ZBBX, CHSY1, CLP1,
SF1, TSC22D2, AKIRIN2, UBE2F, CCL28, HEATR5B, ORAI2, NR2C1, PECAM1, TTLL12, VEGFA, PDE4B, SBNO2, FER1L5, C2CD2L, CADM2, RHOG, AGBL2, HGD, GPR21, WNT2B, NEK10, ST8SIA4, ZBTB20, DNAH12,
VWA1, VWA3A, RAB32, YARS1, MS4A6A, CFAP74, DZIP1L, APOBEC3H, PPP1R12C, AIF1, DR1, KRT7, TXNIP, TCIM, P4HA2, KLHL34, PTPRT, PDCD1LG2, DNAAF1, SRGAP3, SPRR1B, MYLK, LSM12, WNT5B, DIPK1B,
CLEC5A, ANKRD40CL, C1QTNF3, UTP14C, CNTNAP3B, SP1, SLC22A3, ACADSB, RBPMS, NR4A3, STAT5B, PLEK, TMEM71, KLKB1, ADAM9, APOBEC3D, SPRR1A, TOGARAM2, PRELID3A, FAM241A, LOXL2, IL25, IDUA, ALDH3B2, CELF1,
RNF130, SACK1A, MAT1A, IL1A, KRTAP19-6, KRT14, IGSF10, ERO1A, COL28A1, CEP135, CCN1, TNFRSF10C, SUFU, MXD1, LDLRAD4, RDH10, ZNF267, FHL2, CEACAM1, ANKFN1, PKIB, HSPA13, MAFF, AK9, NUP54,
TYROBP, FBRSL1, MGA, MMP12, FABP5P3, MINAR1, IL1R2, SGPL1, RAB1A, NAMPT, G0S2, CFL2, PSG7, SPESP1, SUSD2, SOX18, KLK8, PPIC, KCTD4, ATOH7, CCDC24, PERP, CFAP90, NFATC1, GGCX,
D2HGDH, KLF3, CDC42SE1, STK17B, SGK2, SRPX, RIMBP2, TM4SF1, CTTN, TLR4, PDE8B, GPR155, DNAJB9, H2BC5, CSF3R, PLAT
